Disease: Juvenile pauciarticular chronic arthritis
Species: Homo sapiens
Database: DisGeNET, curated associations
UMLS: C2931171
Class: Disease or Syndrome

Associated genes (7):
- IL2RA (interleukin 2 receptor subunit alpha): score 0.40; ORPHANET; 1 papers
- IL2RB (interleukin 2 receptor subunit beta): score 0.40; ORPHANET; 1 papers
- PTPN2 (protein tyrosine phosphatase non-receptor type 2): score 0.40; ORPHANET; 1 papers
- STAT4 (signal transducer and activator of transcription 4): score 0.40; ORPHANET; 1 papers
- ANKRD55 (ankyrin repeat domain 55): score 0.40; ORPHANET; 1 papers
- CD247 (CD247 molecule): score 0.30; ORPHANET; 1 papers
- PTPN22 (protein tyrosine phosphatase non-receptor type 22): score 0.30; ORPHANET; 1 papers
